Organism: Homo sapiens
Source: CellMarker 2.0
Tissue: Blood vessel
Condition: normal

Marker genes (3):
- MSLN (mesothelin): experiment (PMID 33597545)
- PRG4 (proteoglycan 4): experiment (PMID 33597545)
- UPK3B (uroplakin 3B): experiment (PMID 33597545)

Cell type: Mesothelial cell, Blood vessel
Cell Ontology: CL:0000077
Papers: Single-cell transcriptional profiling of human thymic stroma uncovers novel cellular heterogeneity in the thymic medulla. Nature communications 2021 (PMID 33597545)
